monoatomic ion channel activity
Canis lupus familiaris, Gene Ontology annotations

Enables the facilitated diffusion of a monoatomic ion (by an energy-independent process) by passage through a transmembrane aqueous pore or channel without evidence for a carrier-mediated mechanism. May be either selective (it enables passage of a specific ion only) or non-selective (it enables passage of two or more ions of same charge but different size).

Identifier: GO:0005216
Parent terms: is a monoatomic ion transmembrane transporter activity; is a channel activity
Child terms with annotated genes: voltage-gated monoatomic ion channel activity (158); monoatomic anion channel activity (80); monoatomic cation channel activity (345); mechanosensitive monoatomic ion channel activity (16); ligand-gated monoatomic ion channel activity (165); temperature-gated ion channel activity (2)
Aspect: molecular function
Evidence codes: IEA electronic annotation

Genes annotated directly: enables, IEA (179):
A0A8I3NFJ8, CACNA1A, CACNA1B, CACNA1C, CACNA1D, CACNA1E, CACNA1F, CACNA1G, CACNA1H, CACNA1I, CACNA1S, CALHM5, CATSPER1, CATSPER2, CATSPER3, CATSPER4, CHRNA1, CHRNA10, CHRNA2, CHRNA3, CHRNA4, CHRNA5, CHRNA6, CHRNA7, CHRNA9,
CHRNB1, CHRNB2, CHRNB3, CHRNB4, CHRND, CHRNE, CHRNG, CNGA1, CNGA2, CNGA3, CNGA4, CNGB1, CNGB3, GABRA1, GABRA2, GABRA3, GABRA4, GABRA5, GABRA6, GABRB1, GABRB2, GABRB3, GABRD, GABRE, GABRG1,
GABRG2, GABRG3, GABRP, GABRQ, GABRR2, GJC1, GLRA1, GLRA2, GLRA3, GLRA4, GLRB, GRIA1, GRIA2, GRIA3, GRIA4, GRID1, GRID2, GRIK1, GRIK2, GRIK3, GRIK4, GRIK5, GRIN1, GRIN2A, GRIN2B,
GRIN2C, GRIN2D, GRIN3A, GRIN3B, HCN1, HCN2, HCN3, HCN4, HTR3A, HTR3B, HTR3C, HTR3E, HVCN1, ITPR1, ITPR2, ITPR3, KCNA1, KCNA10, KCNA2, KCNA3, KCNA4, KCNA5, KCNA6, KCNA7, KCNB1,
KCNB2, KCNC1, KCNC2, KCNC3, KCNC4, KCND1, KCND2, KCND3, KCNF1, KCNG1, KCNG3, KCNG4, KCNH1, KCNH2, KCNH3, KCNH4, KCNH5, KCNH6, KCNH7, KCNH8, KCNK3, KCNMA1, KCNQ1, KCNQ2, KCNQ3,
KCNQ4, KCNQ5, KCNS1, KCNS2, KCNS3, KCNU1, KCNV1, KCNV2, LOC478649, LOC488101, LOC606856, NALCN, P2RX1, P2RX2, P2RX3, P2RX4, P2RX5, P2RX6, P2RX7, RYR1, RYR2, RYR3, SCN10A, SCN11A, SCN1A,
SCN2A, SCN3A, SCN4A, SCN5A, SCN7A, SCN8A, SCN9A, SCNN1G, SLC9C1, TMEM266, TPC3, TPCN1, TPCN2, TRPA1, TRPC4, TRPC5, TRPM1, TRPM2, TRPM3, TRPM4, TRPM5, TRPM8, TRPV1, TRPV2, TRPV3,
TRPV4, TRPV5, TRPV6, ZACN

Further genes annotated to more specific terms (264):
A0A8I3MPJ5, LOC102151342, TMC4, MCU, TMEM63B, CACNA2D2, A0A8I3NY67, CLCN6, LRRC26, KCNE2, SCNN1D, KCNN4, BEST1, MCOLN3, KCNJ12, AQP1, A0A8I3NTN5, KCNMB1, PANX1, A0A8I3NYX1, A0A8I3P7K9, CLCNK, CACNG1, ANO1, KCNAB3,
ANO9, CLCN4, A0A8I3NNK4, SCN2B, BSND, KCNK15, A0A8I3RTP7, LOC119866701, TTYH2, CACNA2D3, LRRC52, ASIC2, LOC119867101, KCNE5, KCNE3, VDAC3, PKD2L2, A0A8I3MB71, A0A8I3PFP3, KCNK6, A0A8I3PUD1, UNC80, KCNJ3, KCNJ6, LRRC8B,
PKD2L1, KCNT2, ATP5F1D, CLIC4, TMC3, A0A8I3MA15, ATP6, A0A8I3S4V2, KCNK13, KCNK10, TMEM38B, BEST2, TSPOAP1, CLCA4, CACNB2, A0A8I3Q3T4, CACHD1, CALHM6, A0A8I3S1H3, LRRC55, TRPC1, CLIC6, CLCC1, ATP5F1A, ATP5MG,
LOC102152873, ANO7, TMC5, LRRC8E, ORAI1, SLC24A5, A0A8I3RUV0, A0A8I3P208, A0A8I3PM93, KCNAB2, TTYH1, A0A8I3RPF5, KCNMB3, SLC24A4, CACNA2D1, KCNK12, TMC7, ANO8, SLC24A3, ANO6, CLCN1, A0A8I3NMI0, SLC24A2, ABCC8, ATP8,
KCNJ16, CACNB3, A0A8I3PYI8, TRPM7, A0A8I3Q3V2, ANO4, ATP5F1B, A0A8I3RXW2, TRPC6, PIEZO1, CACNG4, LOC119872230, A0A8I3NUP2, A0A8I3RYY3, MCOLN2, KCNMB2, TRPC7, TMC6, LOC100683222, BEST4, CALHM3, KCNJ15, CLCN2, ATP5ME, KCNK18,
KCNJ14, SCN3B, SLC26A9, A0A8I3PC93, SLC26A11, SCNN1A, KCNIP2, GHITM, CACNB4, KCNT1, KCNAB1, KCNK7, ORAI3, A0A8I3NZZ6, CCDC51, MCOLN1, LRRC8D, TMBIM1, CACNG3, KCNK1, TRPC2, BNIP1, TMEM175, CLNS1A, A0A8I3N0R2,
TMBIM4, LOC119870527, A0A8I3PKJ5, KCNK9, KCNN2, CACNA2D4, KCNJ1, ATP5PO, TMEM87A, KCNK16, NALF1, ATP5F1E, A0A8I3N421, KCNMB4, A0A8I3N496, SLC26A8, KCNJ13, CALHM4, SLC1A4, GPR89A, CACNB1, KCNK17, SLC24A1, ANO2, SEC61A1,
ABCC9, OTOP1, SCNN1B, KCNJ8, PKDREJ, A0A8I3QA49, CFTR, LRRC8A, SLC26A7, BEST3, SLC4A11, TRPM6, A0A8I3P4I4, KCNK5, TMC1, PKD2, CLIC2, OTOP3, CACNG2, A0A8I3Q383, A0A8I3N5P6, CALHM1, CLCN7, OTOP2, A0A8I3PIM9,
SLC17A3, TMCO1, LOC102151856, NALF2, FAIM2, NRROS, SNAP25, SLC1A1, CLCA1, A0A8I3Q3L5, KCNJ2, TRPC3, GRM7, ASIC4, TMEM38A, CLCN5, A0A8I3P142, CLIC3, KCNJ10, E2RHH8, A0A8I3MQ85, TMC2, CACNG8, LOC608048, KCNK2,
CLCN3, TMEM63A, TMEM63C, PSEN1, A0A8I3MKT0, ANO3, PANX3, TMC8, KCNN1, PIEZO2, KCNK4, TMBIM6, A0A8I3PXG0, VDAC1, ASIC5, A0A8I3PYV1, A0A8I3RZX0, ASIC3, CLCA2, KCNJ9, ASIC1, A0A8I3NLF3, KCNN3, CACNG5, PKD1L3,
PKD1L1, ATP5F1C, A0A8I3N318, A0A8I3RZC5, LOC102154486, CACNG7, ANO5, LOC482600, VDAC2, ORAI2, KCNJ11, TTYH3, LOC100855425, TMEM150C
